Bitis gabonica: curated Gene Ontology annotations
Source: UniProt-GOA
Evidence codes: IDA direct assay; ISS sequence or structural similarity

extracellular region (cellular component, GO:0005576)
- P0DRK1 (Proline-rich peptide 11a): located in, IDA PMID:25688758

L-amino-acid oxidase activity (molecular function, GO:0001716)
- Q6T627 (L-amino-acid oxidase): enables, ISS

metalloendopeptidase inhibitor activity (molecular function, GO:0008191)
- P0DRK1: enables, IDA PMID:25688758

positive regulation of endothelial cell proliferation (biological process, GO:0001938)
- P83906 (Vascular endothelial growth factor A): involved in, ISS

positive regulation of focal adhesion assembly (biological process, GO:0051894)
- P83906: involved in, ISS

venom-mediated vasodilation via suppression of angiotensin maturation (biological process, GO:0140166)
- P0DRK1: involved in, IDA PMID:25688758
